Gene set: SHMT1
Species: Homo sapiens
Database: Harmonizome dataset Pathway Commons Protein-Protein Interactions
Description: serine hydroxymethyltransferase 1 (soluble). This gene encodes the cytosolic form of serine hydroxymethyltransferase, a pyridoxal phosphate-containing enzyme that catalyzes the reversible conversion of serine and tetrahydrofolate to glycine and 5,10-methylene tetrahydrofolate. This reaction provides one-carbon units for synthesis of methionine, thymidylate, and purines in the cytoplasm. This gene is located within the Smith-Magenis syndrome region on chromosome 17. A pseudogene of this gene is located on the short arm of chromosome 1. Alternative splicing results in multiple transcript variants. [provided by RefSeq, Aug 2013] (NCBI Entrez Gene Database, 6470)
Link: http://www.ncbi.nlm.nih.gov/gene/6470
Set type: interacting protein
Association: protein-protein associations from low-throughput or high-throughput protein-protein interaction data
Measurement: association by data aggregation

Genes (297):
ACTA2, ACTB, ACTBL2, AHCY, AHSA1, AIFM1, ALB, ALDH1B1, AMPD1, ANAPC1, APEH, ARK2N, ATG3, ATG4B, ATG7, ATP5F1A, ATP5F1B, ATP6V1C1, BAG4, BUB3, C1QBP, CAD, CAPZB, CARM1, CARS1,
CCT2, CCT3, CCT6A, CCT7, CLTC, CLTCL1, CORO1C, CPAP, CSNK2B, CSTA, CTPS1, CTTN, CUL9, DAP3, DAZAP1, DDX1, DDX17, DDX3X, DDX41, DDX5, DEDD, DGAT2L7P, DHX9, DLAT, DLEU1,
DNAJA2, DNAJC10, DOK1, DSG1, DSP, DYNC1H1, DYNC1LI1, EEF1A1, EEF1A2, EEF1B2, EEF1D, EEF1G, EEF2, ELAVL1, ENO1, EWSR1, FAM91A1, FASN, FLG, FLG2, FLNB, FLNC, FOXK1, FOXK2, FUS,
FYCO1, GAPDH, GARS1, GFAP, GGH, GLO1, GMPS, GPI, GSPT2, GSTP1, GTF2F2, H1-2, H4C6, HADHA, HARS1, HERC2, HNRNPA0, HNRNPA1, HNRNPA2B1, HNRNPA3, HNRNPAB, HNRNPC, HNRNPCL1, HNRNPD, HNRNPDL,
HNRNPF, HNRNPH1, HNRNPH2, HNRNPH3, HNRNPK, HNRNPL, HNRNPM, HNRNPR, HNRNPU, HNRNPUL1, HSD17B10, HSP90AB1, HSP90AB2P, HSPA1B, HSPA1L, HSPA4, HSPA4L, HSPA5, HSPA6, HSPA7, HSPA8, HSPA9, HSPB1, HSPD1, HSPH1,
HUWE1, IARS1, IDE, IGF2BP1, ILF2, ILF3, IQSEC1, JUP, KCNH2, KLHL12, KRT1, KRT10, KRT13, KRT14, KRT16, KRT2, KRT24, KRT5, KRT71, KRT75, KRT76, KRT77, KRT78, KRT9, KYAT3,
LGALS3BP, LRRC47, LUC7L2, MAP1A, MAP1B, MAP1LC3B, MAP1S, MATR3, MCAT, MCM3, MIF, MMP2, NFKB1, NIBAN2, NPM1, NRF1, NUCLEOLIN, NUDT1, NUDT21, NUP210, NUP88, PAICS, PAWR, PBDC1, PCMT1,
PCNA, PDCD6, PDHB, PDIA6, PDXK, PEF1, PFN1, PHB1, PHB2, PHGDH, PIM1, PKM, PLEC, PPIA, PPP1CC, PPP2R1A, PRDX1, PRDX2, PRDX3, PRKCI, PRKDC, PRPF8, PRSS23, PTBP1, RANBP2,
RASSF5, RBM39, RBMX, RBMXL2, RCBTB1, RPL11, RPL12, RPL21, RPL22, RPL23A, RPL38, RPL4, RPL8, RPLP0, RPLP1, RPLP2, RPS14, RPS20, RPS3, RPS4X, RPS8, RPTN, RTCB, RUVBL2, SAFB,
SAFB2, SAMHD1, SEC23A, SEC24C, SERBP1, SFPQ, SHMT2, SLC16A1, SLC25A13, SLC25A5, SLC25A6, SNRPB, SNRPC, SNRPD1, SNRPD3, SNRPE, SNX2, SNX6, SPTAN1, SPTBN1, SQSTM1, SRRM2, SRSF1, SRSF7, SSB,
SSBP1, STAT1, STK3, STK4, SUMO1, SUMO2, SUMO3, SYNCRIP, TAF15, TCP1, TFG, TGM3, TIA1, TIAL1, TIMM50, TMEM160, TNRC6B, TRA2A, TRAP1, TRIM21, TRIM28, TSN, TTC1, TTN, TUBA1C,
TUBA4A, TUBB, TUBB1, TUBB2A, TUBB4B, TUFM, TXN, U2AF2, UBA52, UBC, VIM, VPS29, WDR48, XPNPEP3, XPO5, XRCC5, XRCC6, YAE1, YBX3, ZC3H4, ZNF207, ZNF326
